# Tubular atrophy

Organism: Homo sapiens
Source: DisGeNET, all sources
Class: Finding

Score 0.1 to 0.3 (17):
- CLCN5 (Cl-/H+ antiporter 5)
- ITGA3 (integrin subunit alpha 3)
- MUC1 (mucin 1, cell surface associated)
- MYO1E (myosin IE)
- NPHP1 (nephrocystin 1)
- NPHS1 (NPHS1 adhesion molecule, nephrin)
- REN (renin)
- UMOD (uromodulin)
- NPHP3 (nephrocystin 3)
- CEP83 (centrosomal protein 83)
- NUP133 (nucleoporin 133)
- NUP107 (nucleoporin 107)
- XPNPEP3 (X-prolyl aminopeptidase 3)
- VPS33A (VPS33A core subunit of CORVET and HOPS complexes)
- GLIS2 (GLIS family zinc finger 2)
- TMEM67 (transmembrane protein 67)
- NPHP4 (nephrocystin 4)

UMLS: C1858395
